Organism: Mus musculus
Source: Alliance of Genome Resources disease annotations
Evidence codes: IEA electronic annotation

Associated genes (1):
- Sgms2 (sphingomyelin synthase 2): implicated via orthology, IEA based on SGMS2 (Hsa), sgms2a (Dre), sgms2b (Dre)

Disease: calvarial doughnut lesions with bone fragility
An osteochondrodysplasia that is characterized by low bone mineral density, multiple spinal and peripheral fractures beginning in childhood, and sclerotic doughnut-shaped lesions in the cranial bones.
Identifier: DOID:0080721
Synonyms: calvarial doughnut lesions-bone fragility syndrome; calvarial doughnut lesions with bone fragility with or without spondylometaphyseal dysplasia; CDL; familial doughnut lesions of skull
Parent terms: is a osteochondrodysplasia
